Organism: Mus musculus
Source: singleCellBase
Tissue: Pancreas

Markers, PMID 32882403 (4):
Cd14, Ptprc, H2-Ab1, Itgam

Cell type: Tam, Pancreas
Papers: The Gustatory Sensory G-Protein GNAT3 Suppresses Pancreatic Cancer Progression in Mouse
